# malonate catabolic process

Organism: Sus scrofa
Source: Gene Ontology annotations
Aspect: biological process
Evidence codes: IEA electronic annotation

The chemical reactions and pathways resulting in the breakdown of malonate, the propanedioate ion.

Genes annotated directly (1):
- ACSF3 (acyl-CoA synthetase family member 3): involved in, IEA

Identifier: GO:0090410
Parent terms: is a dicarboxylic acid catabolic process
